# CCNL2

Organism: Homo sapiens
Source: Enrichr library BioPlex 2017
Set type: proteins that physically interact with the named protein or belong to its complex
Resource: http://bioplex.hms.harvard.edu/

Genes (21):
- C12orf75 (chromosome 12 open reading frame 75)
- CCNY (cyclin Y)
- CDK11A (cyclin dependent kinase 11A)
- CNTN1 (contactin 1)
- CSTF3 (cleavage stimulation factor subunit 3)
- FYN (FYN proto-oncogene, Src family tyrosine kinase)
- GAP43 (growth associated protein 43)
- GNAQ (G protein subunit alpha q)
- GNAZ (G protein subunit alpha z)
- IREB2 (iron responsive element binding protein 2)
- IRF2BP1 (interferon regulatory factor 2 binding protein 1)
- IRF2BP2 (interferon regulatory factor 2 binding protein 2)
- JMJD6 (jumonji domain containing 6, arginine demethylase and lysine hydroxylase)
- NF2 (NF2, moesin-ezrin-radixin like (MERLIN) tumor suppressor)
- PTPRG (protein tyrosine phosphatase receptor type G)
- RRAS (RAS related)
- SNX1 (sorting nexin 1)
- SRC (SRC proto-oncogene, non-receptor tyrosine kinase)
- ULBP3 (UL16 binding protein 3)
- YES1 (YES proto-oncogene 1, Src family tyrosine kinase)
- ZBTB43 (zinc finger and BTB domain containing 43)
